# preantral ovarian follicle growth

Organism: Mus musculus
Source: Gene Ontology annotations
Aspect: biological process
Evidence codes: IMP mutant phenotype; ISO sequence orthology

Increase in size of follicles surrounded by two or more layers of granulosa cells up to the onset of antrum formation.

Genes annotated directly (3):
- Amh (anti-Mullerian hormone): involved in, ISO
- Gpr149 (G protein-coupled receptor 149): acts upstream of or within, IMP PMID:19887567
- Zfp830 (zinc finger protein 830): involved in, IMP PMID:25168238

Identifier: GO:0001546
Parent terms: is a ovulation cycle process; is a developmental growth; part of ovarian follicle development; part of multi-layer follicle stage
